Set: HP_ABNORMAL_CIRCULATING_INORGANIC_ANION_CONCENTRATION
Species: Homo sapiens
Database: MSigDB 2026.2.Hs, Human Phenotype Ontology
Description: Abnormal circulating inorganic anion concentration. Any deviation from the normal concentration of inorganic anion in the blood circulation. []
Exact source: HP:0020330

Members (84):
- CLCN5 (Cl-/H+ antiporter 5)
- SLC26A3 (solute carrier family 26 member 3)
- CLCNKA (chloride voltage-gated channel Ka)
- NDUFAF6 (NADH:ubiquinone oxidoreductase complex assembly factor 6)
- CYP2R1 (cytochrome P450 family 2 subfamily R member 1)
- CPT2 (carnitine palmitoyltransferase 2)
- FGF23 (fibroblast growth factor 23)
- SAMD9 (sterile alpha motif domain containing 9)
- GNAS (GNAS complex locus)
- RYR1 (ryanodine receptor 1)
- INPPL1 (inositol polyphosphate phosphatase like 1)
- CYP27B1 (cytochrome P450 family 27 subfamily B member 1)
- OSTM1 (osteoclastogenesis associated transmembrane protein 1)
- SLC34A1 (solute carrier family 34 member 1)
- LPIN1 (lipin 1)
- TNFSF11 (TNF superfamily member 11)
- WNK1 (WNK lysine deficient protein kinase 1)
- GNAS-AS1 (GNAS antisense RNA 1)
- CLCN7 (Cl-/H+ antiporter 7)
- SLC13A1 (solute carrier family 13 member 1)
- OBSCN (obscurin, cytoskeletal calmodulin and titin-interacting RhoGEF)
- PRKAR1A (protein kinase cAMP-dependent type I regulatory subunit alpha)
- SLC4A4 (solute carrier family 4 member 4)
- COL4A3 (collagen type IV alpha 3 chain)
- FAM111A (FAM111 trypsin like peptidase A)
- HMGCS2 (3-hydroxy-3-methylglutaryl-CoA synthase 2)
- AP2S1 (adaptor related protein complex 2 subunit sigma 1)
- EHHADH (enoyl-CoA hydratase and 3-hydroxyacyl CoA dehydrogenase)
- OCRL (OCRL inositol polyphosphate-5-phosphatase)
- KCNJ1 (potassium inwardly rectifying channel subfamily J member 1)
- MAGED2 (MAGE family member D2)
- KL (klotho)
- TCIRG1 (T cell immune regulator 1, ATPase H+ transporting V0 subunit a3)
- LRP6 (LDL receptor related protein 6)
- CUL3 (cullin 3)
- FBXO22 (F-box protein 22)
- WNK4 (WNK lysine deficient protein kinase 4)
- ANKH (ANKH inorganic pyrophosphate transport regulator)
- GCM2 (GCM transcription factor 2)
- TNFRSF11B (TNF receptor superfamily member 11b)
- CLCNKB (chloride voltage-gated channel Kb)
- GABRA3 (gamma-aminobutyric acid type A receptor subunit alpha3)
- FAM20C (FAM20C golgi associated secretory pathway kinase)
- CASR (calcium sensing receptor)
- NHERF1 (NHERF family PDZ scaffold protein 1)
- KCNJ18 (potassium inwardly rectifying channel subfamily J member 18)
- SLC34A3 (solute carrier family 34 member 3)
- HNF4A (hepatocyte nuclear factor 4 alpha)
- GATM (glycine amidinotransferase)
- SLC34A2 (solute carrier family 34 member 2)
- KCNJ10 (potassium inwardly rectifying channel subfamily J member 10)
- STX16 (syntaxin 16)
- CACNA1S (calcium voltage-gated channel subunit alpha1 S)
- PTH1R (parathyroid hormone 1 receptor)
- SLC12A1 (solute carrier family 12 member 1)
- BSND (barttin CLCNK type accessory subunit beta)
- CTNS (cystinosin, lysosomal cystine transporter)
- MEN1 (menin 1)
- SLC26A1 (solute carrier family 26 member 1)
- ALDOB (aldolase, fructose-bisphosphate B)
- ATP6V1B1 (ATPase H+ transporting V1 subunit B1)
- GNA11 (G protein subunit alpha 11)
- CLDN16 (claudin 16)
- KLHL3 (kelch like family member 3)
- ENPP1 (ectonucleotide pyrophosphatase/phosphodiesterase 1)
- PHEX (phosphate regulating endopeptidase X-linked)
- CCDC134 (coiled-coil domain containing 134)
- CDC73 (cell division cycle 73)
- SLC2A2 (solute carrier family 2 member 2)
- POLRMT (RNA polymerase mitochondrial)
- CYP3A4 (cytochrome P450 family 3 subfamily A member 4)
- DMP1 (dentin matrix acidic phosphoprotein 1)
- MT-CO3 (mitochondrially encoded cytochrome c oxidase III)
- TBCE (tubulin folding cofactor E)
- ETHE1 (ETHE1 persulfide dioxygenase)
- GALNT3 (polypeptide N-acetylgalactosaminyltransferase 3)
- ALPL (alkaline phosphatase, biomineralization associated)
- MT-CO1 (mitochondrially encoded cytochrome c oxidase I)
- PTH (parathyroid hormone)
- VDR (vitamin D receptor)
- SNX10 (sorting nexin 10)
- MIR140 (microRNA 140)
- TRPS1 (transcriptional repressor GATA binding 1)
- CMPK2 (cytidine/uridine monophosphate kinase 2)
